Organism: Homo sapiens
Source: ChEA3 tissue library, adipose
Content: genes co-expressed with the factor in samples of this tissue

Co-expressed genes (300):
EP300 BPTF KMT2C BAZ2B SPEN MBD5 ASH1L KANSL1 ABI2 PRDM2 RP11-274B21.1 ALMS1 MPV17L VPS13B HECTD4 CDC42BPA NIPBL TUT4 BRD10 BOD1L1 UTRN UBN2 SLFN12L PEAK1 KMT2E
GATAD2B ERC1 SPDYE16 YLPM1 CCDC30 AGO3 NHSL2 KAT6B PRRC2C ANKRD36B NOPCHAP1 USF3 CREBBP RDH16 CLASP1 SHPRH MYCBP2 WNK1 CHD6 FBXL20 ZNF814 PCM1 ZNF264 PHF3 RP11-124L9.2
GOLGB1 NBPF9 MTRFR CNOT4 DPY19L2P2 C4BPB TCAF2 NRDE2 AC008072.1 TTC34 CFLAR RPAP2 POTEC ZFHX4 ALG11 MDM4 GADL1 REL ZNF471 SMG1 ERVW-1 CYB5R5 NF1 DIP2C-AS1 BDP1
ACSM2A HIVEP1 FAM193A ZNF407 LPP RUNX1T1 CYP3A5 RBM28 CFAP251 TJP1 SETD5 CDK12 SYNE2 ZNF670-ZNF695 KAT6A PATE4 ZNF609 TEX9 ZNF347 GALR1 XRCC2 CCDC171 AKR1B15 CCDC122 SCAPER
ATP10B NCOA6 CBX5 MAML2 INTU TPH2 INO80C AAK1 KYNU SIN3A MTCL2 SMAD2 EFHC1 HUWE1 ATXN2 SPINK9 NFX1 GIGYF2 PGM5P2 ABCC9 KCNV1 NFAT5 GLB1L3 MYLK3 AKAP9
KMT2D RP11-536C10.3 HERC1 EYS PCDHB13 PDE6A NPIPB4 HELZ FAM228B ANKRD36BP2 FBXL2 QSER1 RP11-386I23.1 SFT2D2 CTCFL RP1-76C18.1 CPLANE1 SYNRG ANKRD17 NFIA UNC80 FGF13 ZSCAN30 HTN1 ZNF587
MACF1 KIAA1328 FRK CYB5R4 ZNF236 RP11-455G16.1 HIPK2 ARID1B CTD-2554C21.2 KIAA2012 PLEKHA5 ZNF493 FBXO15 AFF1 HYPK RSF1 BCAS3 RP11-188C12.2 C12orf60 EPPIN LINC02898 DMD C2CD3 HELB FAM241A
CCDC125 ANKRD20A19P RP11-9J18.1 NCOA1 PCNT ZNF562 VPS13D CCDC144A WDPCP SRCAP NUP214 KALRN MIPOL1 KCNC4 WTIP KLRD1 ZNF141 UGT1A1 CAPS2 RP11-10O17.1 ZNF91 RASEF SZT2 ASB3 CFAP69
ADAM32 RP11-15J10.8 PRDM7 NEDD4 GAB1 CHP2 RP11-484L7.2 ADGRF1 SSBP2 ODF2L CHD9 NOTCH2NLA DDHD1 TPR ZNF292 HTRA4 NCOR1 POTEI SOX5 MAGI2 OLA1P3 CBFA2T2 HSD17B2 MAML3 TREH
CCDC169 IGFL4 ZC3H11D MCM9 PHC3 BLTP1 ZNF713 ATF7IP AC073333.1 INO80D GABPB2 MLLT10 SCAF4 LYST AL023806.1 SHISA9 SPEF2 TMEM236 PTPN14 ACSM2B ZNF611 RNF213 FCRL5 ARHGEF9 ZNF470
PHACTR4 CNKSR3 PCDHA4 NSD3 ZNF519 OPRM1 RLIMP1 MAK PCDHB11 CCDC144BP ARHGAP26 SCAND2P ZNF429 WDFY2 DST SBF2 WHAMMP3 NPAP1 CCSER1 DNHD1 TET2 ZNF782 ZNF660 ZNF585B RP11-646I6.3
DIAPH2 MYORG EP400P1 MCF2L2 ZNF445 ZNF791 ZNF208 RP11-551L14.4 PPP5D1P ZC3H6 ZNF675 TMEM106A ZNF7 KCNB1 MED13L ATXN3 B4GALNT2 GOLGA8R GPATCH8 BRWD3 ASXL2 ADCY2 ANKLE1 RP11-454F8.2 EFCAB6

Transcription factor: KMT2A (lysine methyltransferase 2A)
